Organism: Homo sapiens
Source: GenCC gene-disease validity submissions

Genes (1):
- CRBN (cereblon): limited (autosomal recessive, Labcorp Genetics (formerly Invitae)) PMID:15557513 PMID:23983124; limited (autosomal recessive, G2P) PMID:18414909

Disease: intellectual developmental disorder, autosomal recessive 2
Identifier: MONDO:0011828
